Disease: Nervous System Lead Poisoning, Adult
Species: Rattus norvegicus
Database: Rat Genome Database disease ontology annotations
Description: Neurologic conditions in adults associated with acute or chronic exposure to lead or any of its salts. The most common lead related neurologic syndrome in adults consists of a polyneuropathy involving motor fibers. This tends to affect distal nerves and may present as wrist drop due to RADIAL NEUROPATHY. Additional features of chronic lead exposure include ANEMIA; CONSTIPATION; colicky abdominal pain; a bluish lead line of the gums; interstitial nephritis (NEPHRITIS, INTERSTITIAL); and saturnine gout. An encephalopathy may rarely occur. (From Adams et al., Principles of Neurology, 6th ed, p1212)
Identifier: DOID:9004012
Synonyms: Adult Neurologic Saturnism; Lead Induced Nervous System Diseases, Adult; Lead-Induced Polyneuropathies; Lead Induced Polyneuropathy; Lead Polyneuropathy; Nervous System Toxicity, Lead, Adult
Parent terms: is a Nervous System Lead Poisoning
Evidence codes: IEP expression pattern

Genes annotated directly (1):
- Slc6a1 (solute carrier family 6 member 1): IEP PMID:15149801
